Organism: Homo sapiens
Source: Enrichr library Rummagene transcription factors
Set type: gene sets mined from supplementary tables of open-access papers
Resource: https://rummagene.com/

Genes (134):
POLR2A YY1 MYH11 CBX2 SRF TP53 NANOGP8 HMGN3 SUZ12 EZH2 RNF2 FOXP2 IKZF1 STAT1 MEIS1 NFE2 SMARCA4 IRF3 CCNT2 SETDB1 BATF USF2 NANOG SPI1 HSF1
SIX5 ZNF217 SMC3 POU5F1 BRD4 FOSL2 GTF2B KMT2A TCF3 NFYA HNF4A TBP NOTCH1 JUN MEF2A TCF7L2 RXRA CTCF RBPJ MED21 BDP1 TFAP2A TAL1 ELK4 GABPA
SMAD3 SUPT20H ETS1 NCOR1 GATA2 LYL1 CBX8 CDK7 SP1 SMC1A ZNF263 STAT2 SOX2 IRF1 NCOR2 MYB MAFK CHD1 E2F6 E2F4 CBFB BCL3 LMO2 KDM1A SAP30
TAF1 SMARCC1 ZBTB33 CDK9 STAT3 KDM4A BCOR AFF1 BRF2 WRNIP1 POU2F2 KDM5C BHLHE40 ZNF143 CEBPA NFYB PPARGC1A BCL11A HDAC2 PHF8 NR2C2 REST KDM5B SMAD1 FLI1
E2F1 HDAC1 ATF3 BACH2 BRF1 FOSB NSD2 MED1 GATA1 CEBPB EP300 RUNX3 RUNX1T1 NANOGP1 POLR3A POU5F1B ELF1 SMARCC2 CREBBP FOS IRF2 RBBP5 FOXA2 TCF12 ZZZ3
TAF1L RUNX1 GFI1B EGR2 NR2F2 ZNF274 ERG BCL6 SIRT6

Gene set: PMC5145815-mmc4.xlsx-Meth Diff CTCF Figure 2E-Target Database CTCF
Study: PMC5145815
